GO term: inner nuclear membrane-associated protein degradation pathway
Species: Schizosaccharomyces pombe
Database: Gene Ontology annotations
Description: A protein quality control pathway that removes ubiquitinated proteins from the nuclear inner membrane before transferring them to the proteasome for degradation.
Identifier: GO:0180027
Synonyms: INMAD pathway
Parent terms: is a nuclear protein quality control by the ubiquitin-proteasome system
Aspect: biological process
Evidence codes: IMP mutant phenotype

Genes annotated directly (4):
- cdc48 (AAA family ATPase CDC48): involved in, IMP PMID:37694715
- doa10 (ubiquitin ligase Doa10): involved in, IMP PMID:37694715
- ubc6 (ubiquitin conjugating enzyme Ubc6): involved in, IMP PMID:37694715
- ubc7 (ubiquitin-conjugating enzyme Ubc7): involved in, IMP PMID:37694715
